C1orf123
Homo sapiens, miEAA, NPInter mature

microRNAs (36):
hsa-miR-3065-3p, hsa-miR-30e-3p, hsa-miR-194-5p, hsa-miR-1294, hsa-miR-760, hsa-miR-296-3p, hsa-miR-769-3p, hsa-miR-101-3p, hsa-miR-515-3p, hsa-miR-1911-3p, hsa-miR-148a-3p, hsa-miR-22-3p, hsa-miR-638, hsa-miR-199a-3p, hsa-miR-4782-5p, hsa-miR-450b-3p, hsa-miR-502-3p, hsa-miR-148b-3p, hsa-miR-152-3p, hsa-miR-205-3p, hsa-miR-199b-3p, hsa-miR-3150a-3p, hsa-miR-2116-3p, hsa-miR-1825, hsa-miR-1252-5p,
hsa-miR-136-3p, hsa-miR-412-3p, hsa-miR-4277, hsa-miR-3175, hsa-miR-501-3p, hsa-miR-519e-3p, hsa-miR-488-3p, hsa-miR-205-5p, hsa-miR-149-3p, hsa-miR-130a-3p, hsa-miR-548c-3p
